multimeric ribonuclease P complex
Drosophila melanogaster, Gene Ontology annotations

A ribonuclease P complex that generally contains a single RNA molecule and several protein molecules. Examples of this complex are found in Archaeal species.

Identifier: GO:0030681
Synonyms: multimeric RNase P complex
Parent terms: is a ribonuclease P complex
Child terms with annotated genes: nucleolar ribonuclease P complex (9)
Aspect: cellular component
Evidence codes: IBA biological aspect of ancestor; ISS sequence or structural similarity

Genes annotated directly (2):
- Rpp14a (Ribonuclease P/MRP subunit p14 a): part of, ISS; IBA
- Rpp14b (Ribonuclease P/MRP subunit p14 b): part of, ISS; IBA

Genes annotated directly: part of, ISS (7):
- Pop1 (POP1 ribonuclease P/MRP subunit)
- Pop4 (POP4 ribonuclease P/MRP subunit)
- Pop5 (POP5 ribonuclease P/MRP subunit)
- Rpp20 (Ribonuclease P protein subunit p20)
- Rpp21 (Ribonuclease P/MRP subunit p21)
- Rpp25 (Ribonuclease P/MRP subunit p25)
- Rpp30 (RNaseP protein p30)
